# Highly expressed in Gum epithelial cell

Organism: Mus musculus
Source: miEAA, Cellular miRNAome Highly expressed mature

microRNAs (14):
mmu-let-7c-5p, mmu-let-7f-5p, mmu-miR-100-5p, mmu-miR-182-5p, mmu-miR-205-5p, mmu-miR-21a-5p, mmu-miR-22-3p, mmu-miR-221-3p, mmu-miR-222-3p, mmu-miR-27a-3p, mmu-miR-30a-5p, mmu-miR-31-5p, mmu-miR-92a-3p, mmu-miR-99b-5p
